GO term: regulation of cardiac muscle cell action potential involved in regulation of contraction
Species: Sus scrofa
Database: Gene Ontology annotations
Description: Any process that modulates the frequency, rate or extent of action potential creation, propagation or termination in a cardiac muscle cell contributing to the regulation of its contraction.
Identifier: GO:0098909
Parent terms: is a regulation of cardiac muscle cell action potential; part of regulation of cardiac muscle cell contraction
Aspect: biological process
Evidence codes: IEA electronic annotation

Genes annotated directly: involved in, IEA (4):
- AKAP9 (A-kinase anchoring protein 9)
- CAV3 (caveolin 3)
- RANGRF (RAN guanine nucleotide release factor)
- HCN4 (hyperpolarization activated cyclic nucleotide gated potassium channel 4)
